regulation of xanthophore differentiation
Danio rerio, Gene Ontology annotations

Any process that modulates the frequency, rate or extent of xanthophore differentiation.

Identifier: GO:0050938
Parent terms: is a regulation of pigment cell differentiation
Regulates: regulates xanthophore differentiation
Aspect: biological process
Evidence codes: IGI genetic interaction; IMP mutant phenotype

Genes annotated directly (4):
- csf1ra (colony stimulating factor 1 receptor, a): acts upstream of or within, IMP PMID:33725575
- mc2r (melanocortin 2 receptor): acts upstream of or within, IMP PMID:41639367
- pax7a (paired box 7a): acts upstream of or within, IGI with ZFIN:ZDB-GENO-160816-19 PMID:27053658
- pax7b (paired box 7b): acts upstream of or within, IGI with ZFIN:ZDB-GENO-160816-19 PMID:27053658
